Organism: Homo sapiens
Source: DisGeNET, curated associations
Class: Disease or Syndrome

Associated genes (4):
- CAT (catalase): score 0.30; CTD; 1 papers
- GSR (glutathione-disulfide reductase): score 0.30; CTD; 1 papers
- GSTP1 (glutathione S-transferase pi 1): score 0.30; CTD; 1 papers
- SOD1 (superoxide dismutase 1): score 0.30; CTD; 1 papers

Disease: Ureteral Calculi
UMLS: C1456865
